Drugs and their targets in the Therapeutic Target Database (DSigDB)
Organism: Homo sapiens

CHEMBL373066: inhibitor of PARP1
3-Ethylquinoline-8-carboxamide: inhibitor of PARP1
5-amino-2H-isoquinolin-1-one: inhibitor of PARP1
DNC001443: inhibitor of PARP1
Veliparib: inhibitor of PARP1
CHEMBL435871: inhibitor of PARP1
CHEMBL147359: inhibitor of PARP1
Quinoline-8-carboxamide: inhibitor of PARP1
CHEMBL452100: inhibitor of PARP1
CHEMBL126871: inhibitor of PARP1
90417-38-2: inhibitor of PARP1
Olaparib: inhibitor of PARP1; drug s of PARP1
CEP-6800: inhibitor of PARP1
CHEMBL501330: inhibitor of PARP1
CHEMBL1094951: inhibitor of PARP1
SureCN12750402: inhibitor of PARP1
CHEMBL481793: inhibitor of PARP1
CHEMBL1096560: inhibitor of PARP1
CHEMBL480429: inhibitor of PARP1
CHEMBL124749: inhibitor of PARP1
quinoxaline analogue, 3f: inhibitor of PARP1
CHEMBL125244: inhibitor of PARP1
CHEMBL450259: inhibitor of PARP1
BMN 673: drug s of PARP1
CHEMBL194535: inhibitor of PARP1
CHEMBL373210: inhibitor of PARP1
CHEMBL201907: inhibitor of PARP1
SureCN4661629: inhibitor of PARP1
4-Amino-1,8-naphthalimide: inhibitor of PARP1
CHEMBL188949: inhibitor of PARP1
CHEMBL194684: inhibitor of PARP1
CHEMBL338088: inhibitor of PARP1
1-Hydroxyisoquinoline: inhibitor of PARP1
N-(4-phenyl-1,3-thiazol-2-yl)pyridine-4-carboxamide: inhibitor of PARP1
4-Benzyl-1(2H)-phthalazinone: inhibitor of PARP1
CHEMBL363307: inhibitor of PARP1
CHEMBL127396: inhibitor of PARP1
CHEMBL151549: inhibitor of PARP1
CHEMBL504903: inhibitor of PARP1
SureCN4078284: inhibitor of PARP1
